Organism: Rattus norvegicus
Source: Gene Ontology annotations
Aspect: biological process
Evidence codes: IDA direct assay; IEA electronic annotation; IMP mutant phenotype; ISO sequence orthology; ISS sequence or structural similarity

Genes annotated directly (8):
- Plekha7 (pleckstrin homology domain containing A7): involved in, IEA; ISO
- Bad (BCL2-associated agonist of cell death): involved in, ISS; ISO
- Atp5mc3 (ATP synthase membrane subunit c locus 3): involved in, IDA PMID:11588987
- Tspan33 (tetraspanin 33): involved in, IEA; ISO
- P2rx7 (purinergic receptor P2X 7): acts upstream of or within, ISO | involved in, IDA PMID:15883745; IMP PMID:15883745; IEA; ISO
- Ano6 (anoctamin 6): involved in, IEA; ISO
- Atp5mc2 (ATP synthase membrane subunit c locus 2): involved in, IDA PMID:11588987
- Atp1a3 (ATPase Na+/K+ transporting subunit alpha 3): acts upstream of or within, ISO

Genes annotated directly: involved in, ISO (4):
- Gsdmd (gasdermin D)
- Pdzd11 (PDZ domain containing 11)
- Afdn (afadin, adherens junction formation factor)
- Adam10 (ADAM metallopeptidase domain 10)

Further genes annotated to more specific terms (10):
- Rtn4 (reticulon 4)
- Fxr1 (FMR1 autosomal homolog 1)
- Nup153 (nucleoporin 153)
- Tmem170a (transmembrane protein 170A)
- Nup107 (nucleoporin 107)
- Nup205 (nucleoporin 205)
- Ndc1 (NDC1 transmembrane nucleoporin)
- Ahctf1 (AT hook containing transcription factor 1)
- Nup93 (nucleoporin 93)
- Nup98 (nucleoporin 98 and 96 precursor)

GO term: pore complex assembly
The aggregation, arrangement and bonding together of a set of components to form a pore complex. A pore complex is a small opening in a membrane that allows the passage of liquids and/or gases.
Identifier: GO:0046931
Synonyms: pore biosynthesis; pore formation
Parent terms: is a protein-containing complex assembly
Child terms with annotated genes: nuclear pore complex assembly (10)
